Factor: PRDM10 (PR/SET domain 10) (part 4 of 4)
Species: Homo sapiens
Database: GTRD 20.06
Method: at least one ChIP-seq meta-cluster of the factor in the promoter, -1000 to +100 bp from the transcription start site

Bound genes, continued:
RAP1GAP2, RAP1GDS1, RAP2C, RAP2C-AS1, RAPGEF4, RAPGEF6, RAPH1, RARA, RARB, RARG, RASA1, RASA2, RASAL2, RASAL2-AS1, RASEF, RASGEF1B, RASGRF1, RASGRF2, RASGRP2, RASGRP4, RASIP1, RASL10B, RASSF3, RASSF3-AS1, RASSF4,
RASSF5, RASSF7, RASSF8, RASSF8-AS1, RASSF9, RAVER1, RAVER2, RBBP5, RBBP6, RBBP7, RBBP8, RBCK1, RBFA, RBFOX2, RBFOX3, RBL1, RBL2, RBM12, RBM14, RBM14-RBM4, RBM15, RBM15B, RBM22, RBM23, RBM25,
RBM26, RBM26-AS1, RBM27, RBM27-POU4F3, RBM28, RBM48, RBM7, RBM8A, RBMS1, RBMS2, RBMS3, RBMS3-AS3, RBMX, RBMXL1, RBPJ, RBX1, RC3H1, RC3H2, RCAN1, RCBTB1, RCBTB2, RCC2, RCC2-AS1, RCCD1, RCHY1,
RCOR1, RCOR3, RD3, RDH10, RDH10-AS1, RDH11, RDH13, RDH5, RDX, REEP3, REEP6, REL, REL-DT, RELA, RELB, RELN, RENBP, REPIN1, REPS1, RERE, RESF1, RETREG1, RETSAT, REV1, REV3L,
REX1BD, REXO2, REXO4, RFC1, RFC2, RFC5, RFFL, RFWD3, RFX1, RFX2, RFX3, RFX5, RFX6, RFX7, RFX8, RFXANK, RGL1, RGL2, RGMB, RGMB-AS1, RGPD8, RGS10, RGS12, RGS14, RGS20,
RGS22, RGS3, RGS7BP, RGS9, RGS9BP, RHBDD1, RHBDD3, RHBDF1, RHBDF2, RHCE, RHOA, RHOBTB1, RHOBTB2, RHOBTB2-AS1, RHOBTB3, RHOC, RHOD, RHOF, RHOH, RHOJ, RHOQ, RHOT1, RHOU, RIBC1, RIC1,
RIC3, RIC3-DT, RIC8B, RIF1, RILPL1, RIMKLB, RIMS3, RIOK2, RIPOR1, RIT1, RITA1, RLIG1, RMC1, RMDN1, RMDN3, RMND1, RMND5A, RMND5B, RMP64, RN7SK, RN7SKP114, RN7SKP152, RN7SL1, RN7SL12P, RN7SL130P,
RN7SL299P, RN7SL3, RN7SL346P, RN7SL385P, RN7SL387P, RN7SL418P, RN7SL525P, RN7SL535P, RN7SL653P, RN7SL697P, RN7SL800P, RN7SL836P, RNA5SP21, RNA5SP277, RNA5SP283, RNA5SP351, RNA5SP383, RNA5SP392, RNA5SP40, RNA5SP463, RNA5SP60, RNASE4, RNASE8, RNASEH2B, RNASEH2C,
RNASEK, RNASEK-C17orf49, RND3, RNF103, RNF103-CHMP3, RNF11, RNF115, RNF121, RNF123, RNF126, RNF13, RNF130, RNF139, RNF139-DT, RNF145, RNF146, RNF149, RNF150, RNF157, RNF157-AS1, RNF168, RNF169, RNF17, RNF170, RNF187,
RNF213-AS1, RNF214, RNF215, RNF216, RNF220, RNF225, RNF26, RNF31, RNF43, RNF44, RNF5, RNF8, RNFT1, RNFT1-DT, RNPC3-DT, RNPS1, RNU1-1, RNU1-109P, RNU1-5P, RNU1-6P, RNU11, RNU2-17P, RNU2-2, RNU2-63P, RNU4-21P,
RNU4ATAC, RNU5B-1, RNU6-1, RNU6-1038P, RNU6-1050P, RNU6-1104P, RNU6-1148P, RNU6-1161P, RNU6-1324P, RNU6-2, RNU6-406P, RNU6-483P, RNU6-563P, RNU6-724P, RNU6-885P, RNU6-920P, RNU6ATAC, RNU7-128P, RNVU1-1, RNVU1-14, RNVU1-15, RNVU1-18, RNVU1-19, RNVU1-2, RNVU1-27,
RNVU1-28, RNVU1-2A, RNVU1-3, RNVU1-31, RNVU1-34, RNVU1-4, RNVU1-7, RNY4P27, RNY4P30, RO60, ROBO1, ROCK2, ROGDI, ROR1, RORA, RORA-AS1, ROSSALIND, RP2, RPA3, RPAP2, RPF1, RPGRIP1L, RPH3AL, RPL10A, RPL10P7,
RPL12, RPL12P49, RPL13P5, RPL15, RPL17P41, RPL19, RPL19P15, RPL19P2, RPL21P122, RPL21P29, RPL22, RPL23A, RPL23AP5, RPL23AP79, RPL24, RPL26, RPL26L1, RPL26L1-AS1, RPL27, RPL27A, RPL29, RPL3, RPL30, RPL32P1, RPL32P27,
RPL35, RPL35AP17, RPL35P10, RPL36A, RPL36A-HNRNPH2, RPL37, RPL37AP9, RPL38, RPL39, RPL3L, RPL4, RPL41, RPL6, RPL7, RPL7P17, RPL9, RPLP0P10, RPLP0P2, RPLP1, RPN2, RPP14, RPP21, RPP25L, RPP40, RPRD1A,
RPRD1B, RPRD2, RPS11, RPS14, RPS15A, RPS16, RPS17, RPS17P6, RPS19, RPS23, RPS24, RPS26, RPS27, RPS27P30, RPS29, RPS6, RPS6KA1, RPS6KA2, RPS6KA3, RPS6KA6, RPS6KB2, RPS6KC1, RPS6KL1, RPS7, RPS9,
RPSA, RPSAP31, RPTOR, RRAGC, RRAGC-DT, RRAGD, RRBP1, RREB1, RRM2, RRN3, RRP1, RRP12, RRP15, RRP1B, RSAD1, RSBN1, RSBN1L, RSF1, RSPH14, RSPH4A, RSPO2, RSRC1, RSRC2, RSRP1, RSU1,
RTCA, RTCB, RTEL1, RTF2, RTKN, RTKN2, RTL10, RTL6, RTL8C, RTN1, RTN2, RTN3, RTN4, RTN4R, RTN4RL1, RTN4RL2, RTTN, RUBCN, RUFY1, RUFY2, RUFY3, RUFY4, RUMY1, RUMY2, RUNDC3A,
RUNX1T1, RUNX2, RUNX3, RUSC1, RUSC1-AS1, RUSC2, RUSF1, RUSF1-DT, RUVBL1, RUVBL2, RWDD1, RWDD2A, RWDD3-DT, RWDD4, RXYLT1, RYR1, RYR2, RYR3, S100A10, S100A11, S100A14, S100A2, S100A4, S100PBP, S1PR1,
SAC3D1, SACK1A, SACK1E, SACM1L, SAFB, SAFB2, SAG, SALL1, SALL2, SAMD10, SAMD11, SAMD12, SAMD13, SAMD14, SAMD5, SAMM50, SANBR, SAP130, SAP30, SAP30-DT, SAP30BP, SAP30L, SAR1A, SARAF, SARS1,
SARS2, SART1, SART3, SASH1, SASS6, SATB1, SAXO3, SAXO5, SAYSD1, SBDS, SBDSP1, SBK2, SBNO1-AS1, SBNO2, SCAMP1, SCAMP2, SCAMP4, SCAMP5, SCAND3, SCAND3-AS1, SCAP, SCAPER, SCARB1, SCARNA16, SCARNA17,
SCARNA2, SCCPDH, SCD5, SCFD2, SCG2, SCG3, SCG5, SCIRT, SCLT1, SCLY, SCMH1, SCML1, SCN1B, SCN2A, SCN2B, SCN4A, SCN4B, SCN9A, SCNN1B, SCO1, SCOC, SCP2, SCRN1, SCRN2, SCRN3,
SCUBE1-AS1, SCYL1, SCYL2, SDC1, SDCBP, SDCBP2, SDCBP2-AS1, SDCCAG8, SDF2, SDHA, SDHAF1, SDHAP3, SDHB, SDHC, SDK2, SDSL, SEC11A, SEC13, SEC14L1, SEC14L2, SEC14L5, SEC22B, SEC22C, SEC23B, SEC24A,
SEC24D, SEC31A, SEC31B, SEC61A2, SEC61B, SECISBP2L, SEH1L, SELENOH, SELENOI, SELENOK, SELENOM, SELENOP, SELENOS, SELENOW, SELPLG, SEMA3A, SEMA3D, SEMA4A, SEMA4B, SEMA4D, SEMA6A, SEMA6C, SENP1, SENP6, SENP8,
SEPHS1, SEPSECS, SEPTIN1, SEPTIN10, SEPTIN11, SEPTIN2, SEPTIN3, SEPTIN4, SEPTIN6, SEPTIN7, SEPTIN7-DT, SEPTIN7P1, SEPTIN7P13, SEPTIN7P2, SEPTIN7P9, SEPTIN8, SEPTIN9, SEPTIN9-DT, SERAC1, SERBP1, SERF2, SERINC3, SERPINB6, SERPINF1, SERPINH1,
SERPINI1, SERTAD1, SERTAD3, SERTAD4, SESN1, SESN2, SET, SETBP1, SETBP1-DT, SETD1A, SETD1B, SETD2, SETD4, SETD5, SETMAR, SEZ6, SEZ6L2, SF3A2, SF3A3, SF3B2, SF3B4, SF3B5, SF3B6, SFI1, SFN,
SFPQ, SFR1, SFRP4, SFSWAP, SFXN3, SFXN5, SGCE, SGF29, SGIP1, SGK1, SGK3, SGMS1, SGO1, SGO2, SGPP2, SGTA, SGTB, SH2B1, SH2B2, SH2D7, SH3BGR, SH3BGRL2, SH3BP1, SH3BP2, SH3BP4,
SH3BP5, SH3D19, SH3GLB1, SH3GLB2, SH3PXD2A, SH3RF1, SH3RF2, SH3YL1, SHANK2, SHARPIN, SHB, SHC2, SHC4, SHCBP1, SHFL, SHH, SHISA4, SHISA5, SHISA7, SHISA8, SHISAL2B, SHKBP1, SHLD2P1, SHLD3, SHMT1,
SHMT2, SHOC2, SHPRH, SHROOM1, SHROOM3, SHTN1, SIAE, SIAH1, SIAH2, SIDT1, SIDT2, SIGLEC15, SIGLEC16, SIGLECL1, SIGMAR1, SIK2, SIL1, SIM1, SIN3A, SIN3B, SINHCAF, SIPA1, SIRT1, SIRT2, SIRT3,
SIRT4, SIRT6, SIVA1, SIX1, SIX2, SIX3, SIX3-AS1, SIX4, SKA1, SKA2, SKAP1, SKIDA1, SKIL, SKOR2, SKP1, SKP2, SLAIN1, SLAIN2, SLAMF7, SLBP, SLC11A2, SLC12A1, SLC12A2, SLC12A2-DT, SLC12A6,
SLC13A4, SLC16A1, SLC16A3, SLC16A5, SLC16A7, SLC17A5, SLC18A3, SLC19A1, SLC19A2, SLC1A3, SLC1A4, SLC20A1, SLC22A11, SLC22A15, SLC22A17, SLC22A23, SLC22A31, SLC22A4, SLC22A5, SLC23A2, SLC24A1, SLC24A4, SLC25A1, SLC25A12, SLC25A14,
SLC25A19, SLC25A21, SLC25A22, SLC25A23, SLC25A3, SLC25A30, SLC25A35, SLC25A36, SLC25A37, SLC25A38, SLC25A39, SLC25A4, SLC25A43, SLC25A46, SLC25A5, SLC25A5-AS1, SLC25A6, SLC26A6, SLC27A1, SLC27A3, SLC27A6, SLC29A1, SLC2A1, SLC2A1-DT, SLC2A8,
SLC30A1, SLC30A4, SLC30A5, SLC30A6, SLC30A6-DT, SLC30A7, SLC33A1, SLC33A2, SLC34A3, SLC35A2, SLC35A3, SLC35A5, SLC35B1, SLC35B2, SLC35B3, SLC35B4, SLC35C1, SLC35D3, SLC35D4, SLC35E1, SLC35E2B, SLC35G2, SLC37A3, SLC38A1, SLC38A12,
SLC38A2, SLC38A4-AS1, SLC38A5, SLC38A6, SLC38A7, SLC38A9, SLC39A1, SLC39A13, SLC39A3, SLC39A8, SLC3A2, SLC40A1, SLC41A1, SLC41A2, SLC41A3, SLC43A1, SLC43A2, SLC44A1, SLC46A1, SLC49A4, SLC4A2, SLC4A3, SLC4A4, SLC4A8, SLC52A3,
SLC5A1, SLC5A10, SLC5A6, SLC60A1, SLC60A2, SLC60A2-DT, SLC61A1, SLC66A2, SLC66A3, SLC67A1, SLC68A1, SLC6A12, SLC6A15, SLC6A2, SLC6A6, SLC6A8, SLC6A9, SLC71A2, SLC71A3P, SLC7A2, SLC7A6, SLC7A6OS, SLC7A7, SLC7A8, SLC8B1,
SLC9A1, SLC9A5, SLC9A6, SLC9B1, SLC9C2, SLC9D1, SLCO2A1, SLCO2B1, SLCO3A1, SLCO4A1, SLCO4A1-AS1, SLF2, SLFN11, SLFN12, SLIT2, SLIT2-IT1, SLITRK5, SLK, SLU7, SLX4IP, SLX9, SMAD1, SMAD3, SMAD4, SMAD5,
SMAD9, SMAGP, SMAP1, SMARCA2, SMARCAD1, SMARCAD1-DT, SMARCAL1, SMARCD2, SMARCD3, SMC1A, SMC2, SMC3, SMC4, SMC6, SMCR8, SMG1, SMG1P1, SMG1P3, SMG1P5, SMG5, SMG6, SMG7, SMG7-AS1, SMIM10, SMIM12,
SMIM13, SMIM14, SMIM14-DT, SMIM18, SMIM2-AS1, SMIM29, SMIM3, SMIM30, SMIM5, SMIM7, SMNDC1, SMO, SMOC1, SMOX, SMPD2, SMPD4, SMS, SMU1, SMUG1, SMYD5, SNAI3-AS1, SNAP25, SNAP29, SNAP47, SNAPC5,
SNAPIN, SNCA, SNCAIP, SNCAIP-AS3, SNCG, SNED1, SNHG10, SNHG11, SNHG17, SNHG19, SNHG20, SNHG25, SNHG29, SNHG32, SNORA11F, SNORA13, SNORA50C, SNORA74C-2, SNORA80D, SNORD104, SNORD124, SNORD13, SNORD37, SNORD3J, SNORD42B,
SNORD48, SNORD60, SNORD70B, SNORD95, SNPH, SNRNP200, SNRNP27, SNRNP70, SNRPC, SNRPD2, SNRPG, SNTB2, SNUPN, SNX10, SNX10-AS1, SNX11, SNX14, SNX15, SNX16, SNX18P2, SNX2, SNX24, SNX25, SNX27, SNX5,
SNX8, SOBP, SOCS2, SOCS2-AS1, SOCS4, SOCS5, SOCS6, SOCS7, SOD1, SOD2, SON, SORBS1, SORBS3, SORCS2, SORD2P, SORL1, SORT1, SOS1, SOS2, SOWAHC, SOWAHCP5, SOWAHD, SOX12, SOX21, SOX21-AS1,
SOX6, SOX8, SOX9, SOX9-AS1, SP1, SP3, SP4, SPA17, SPAAR, SPAG1, SPAG16, SPAG4, SPAG7, SPAG8, SPAG9, SPARC, SPARCL1, SPART, SPATA13, SPATA17, SPATA20, SPATA22, SPATA24, SPATA2L, SPATA4,
SPATA7, SPATS2L, SPCS1, SPECC1, SPECC1-DT, SPEG, SPESP1, SPHK1, SPHK2, SPI1, SPIN1, SPIN2B, SPIN3, SPINK2, SPINK9, SPINT2, SPMAP2L, SPMIP10, SPNS1, SPNS2, SPNS3, SPOCD1, SPOCK2, SPON1, SPOP,
SPPL2B, SPPL3, SPRED2, SPRED3, SPRR2D, SPRY1, SPRY2, SPRY4, SPRYD3, SPSB3, SPTAN1, SPTB, SPTBN1, SPTBN4, SPTLC2, SPTSSB, SPTY2D1, SQLE, SQSTM1, SRC, SRCAP, SRCAP-AS1, SRD5A3-AS1, SREBF1, SREBF2,
SREK1, SREK1IP1, SRF, SRFBP1, SRGAP2, SRGAP2C, SRGAP3, SRI, SRM, SRP14-DT, SRP19, SRP54, SRP72P2, SRPK1, SRPK2, SRRD, SRRM1, SRRM2, SRRM2-AS1, SRRT, SRSF1, SRSF10, SRSF12, SRSF2, SRSF4,
SRSF5, SRXN1, SS18, SS18L1, SS18L2, SSB, SSBP1, SSBP2, SSBP3, SSBP4, SSMEM1, SSPOP, SSR1, SSR3, SSRP1, SSTR5, SSTR5-AS1, SSU72-AS1, SSX3, ST20, ST20-MTHFS, ST3GAL1, ST3GAL2, ST3GAL4, ST3GAL5,
ST3GAL6, ST6GAL1, ST6GALNAC1, ST6GALNAC2, ST6GALNAC4, ST6GALNAC6, ST7-AS1, ST7-OT4, ST8SIA2, STAG1, STAG2, STAG3, STAG3L3, STAG3L4, STAG3L5P, STAP2, STAR, STARD10, STARD13, STARD3, STARD3NL, STARD5, STAT1, STAT2, STAT3,
STAT5A, STAT6, STAU2, STC1, STC2, STEAP1B-AS1, STEAP2, STEAP2-AS1, STEAP3, STEEP1, STIL, STIM1, STING1, STK10, STK11, STK11IP, STK16, STK17B, STK25, STK3, STK32A, STK32B, STK32C, STK35, STK36,
STK38, STK38L, STMN1, STMN2, STMN3, STMND1, STN1, STOML2, STON2, STOX2, STPG1, STPG2, STPG4, STRA6, STRADA, STRADB, STRAP, STRIP1, STRIP2, STRN4, STT3B, STUB1, STUB1-DT, STUM, STX11,
STX12, STX16, STX16-NPEPL1, STX17, STX18, STX18-AS1, STX1A, STX1B, STX3, STX4, STX5-DT, STX6, STX7, STX8, STXBP1, STXBP5-AS1, STXBP5L, STYX, SUB1, SUCLG1, SUCO, SUFU, SUGCT, SUGT1-DT, SUGT1P1,
SUGT1P3, SUGT1P4-STRA6LP, SUGT1P4-STRA6LP-CCDC180, SULF1, SULT1A1, SULT2B1, SULT6B1, SUMO2P19, SUPT20H, SUPT3H, SUPT4H1, SUPT5H, SUPT6H, SUSD2, SUSD3, SUSD4, SUSD6, SUV39H2, SV2A, SV2B, SV2C, SVBP, SVIL, SVIL-AS1, SVIP,
SVOP, SWI5, SWT1, SYAP1, SYBU, SYCN, SYCP2, SYDE1, SYDE2, SYF2, SYMPK, SYN1, SYN2, SYN3, SYNC, SYNCRIP, SYNE1, SYNE2, SYNE3-AS1, SYNE4, SYNGAP1, SYNGR2, SYNGR3, SYNGR4, SYNJ1,
SYNJ2, SYNPO, SYNPO2, SYP, SYS1, SYS1-DBNDD2, SYT1, SYT10, SYT12, SYT14, SYT17, SYT3, SYTL1, SYTL2, SYVN1, SZRD1, TAB2, TAB3, TACC1, TACC2, TACC3, TACO1, TADA1, TADA3, TAF1,
TAF11, TAF13, TAF15, TAF1A, TAF1A-AS1, TAF1B, TAF1D, TAF2, TAF4B, TAF5, TAF5L, TAF8, TAFA2, TAFAZZIN, TAGLN, TAGLN2, TAL1, TALDO1, TAMALIN, TANC1, TANGO2, TANK, TAOK3, TAP1, TAPBP,
TAPBPL, TAPT1, TARBP1, TARBP2, TARDBP, TARS1, TARS2, TASOR, TAT-AS1, TATDN2, TATDN3, TAX1BP1, TBC1D14, TBC1D16, TBC1D17, TBC1D19, TBC1D2, TBC1D22B, TBC1D23, TBC1D24, TBC1D30, TBC1D31, TBC1D3P5, TBC1D4, TBC1D5,
TBC1D8B, TBC1D9B, TBCA, TBCB, TBCC, TBKBP1, TBL2, TBL3, TBP, TBPL1, TBX1, TBX4, TBX6, TBXA2R, TCAIM, TCAM1P, TCAP, TCEA1, TCEA2, TCEAL1, TCEAL4, TCEANC2, TCF12, TCF19, TCF24,
TCF25, TCF3, TCF4, TCF7, TCF7L1, TCF7L2, TCP11L2, TCTN1, TDG, TDP1, TDRKH, TDRKH-AS1, TECPR2, TECR, TEDC1, TEF, TEFM, TEKT1, TEKT2, TELO2, TENM3, TENM4, TENT2, TENT4B, TENT5B,
TENT5C-DT, TEP1, TEPSIN, TERF1, TERF2, TERLR1, TESC, TESK1, TET1, TEX13A, TEX13B, TEX26-AS2, TEX261, TEX30, TEX38, TEX48, TEX53, TFAM, TFAP2A, TFAP2C, TFB2M, TFDP2, TFE3, TFEB, TFPI,
TFPT, TFR2, TGDS, TGFB2, TGFB3, TGFBR1, TGFBR3, TGIF1, TGIF2, TGILR, TGM2, TGM3, TGOLN2, THADA, THAP1, THAP11, THAP12, THAP3, THAP4, THAP5, THAP6, THAP7, THAP7-AS1, THAP8, THAP9-AS1,
THBD, THBS3-AS1, THEM4, THEM6, THNSL1, THNSL2, THOC5, THOP1, THRAP3, THRB, THUMPD1, THUMPD3, THUMPD3-AS1, THY1, TIAL1, TIAM1, TICAM1, TICAM2, TIGD5, TIMELESS, TIMM13, TIMM17B, TIMM21, TIMM23B, TIMM50,
TIMM9, TIPE1, TIPE3, TIPIN, TIPRL, TIRAP-AS1, TJAP1, TJP1, TJP2, TJP3, TK2, TLCD3A, TLCD3B, TLCD4, TLCD5, TLE2, TLE3, TLE4, TLE6, TLK1, TLK2, TLL2, TLR3, TLR5, TLX1,
TLX1NB, TLX3, TM4SF1, TM4SF1-AS1, TM4SF4, TM6SF1, TM7SF2, TM9SF1, TMBIM1, TMBIM4, TMBIM6, TMC2, TMC4, TMC5-AS1, TMC6, TMC7, TMCC1, TMCC1-DT, TMCC2, TMCO1, TMCO2, TMCO4, TMED5, TMED7, TMED7-TICAM2,
TMED8, TMED9, TMEFF2, TMEM100, TMEM101, TMEM105, TMEM107, TMEM109, TMEM115, TMEM116, TMEM117, TMEM120A, TMEM120B, TMEM121, TMEM127, TMEM128, TMEM131, TMEM131L, TMEM132A, TMEM132B, TMEM132D-AS1, TMEM132E-DT, TMEM134, TMEM143, TMEM144,
TMEM145, TMEM161A, TMEM161B, TMEM161B-DT, TMEM164, TMEM167B, TMEM167B-DT, TMEM17, TMEM170A, TMEM177, TMEM179B, TMEM184B, TMEM191A, TMEM191C, TMEM192, TMEM198, TMEM198B, TMEM200C, TMEM201, TMEM203, TMEM209, TMEM217, TMEM218, TMEM219, TMEM222,
TMEM232, TMEM233, TMEM243, TMEM245, TMEM248, TMEM250, TMEM253, TMEM254, TMEM255A, TMEM256, TMEM258, TMEM259, TMEM26-AS1, TMEM260, TMEM263, TMEM268, TMEM30A-DT, TMEM35B, TMEM38A, TMEM39A, TMEM39B, TMEM40, TMEM44, TMEM45A, TMEM52,
TMEM54, TMEM63A, TMEM64, TMEM69, TMEM70, TMEM74B, TMEM79, TMEM87A, TMEM97, TMEM98, TMEM9B, TMLHE, TMOD1, TMOD2, TMOD3, TMOD4, TMPOP2, TMPPE, TMPRSS11A, TMPRSS4, TMPRSS7, TMSB10, TMSB15A, TMSB4X, TMT1A,
TMT1B, TMTC1, TMUB2, TMX2, TMX2-CTNND1, TNC, TNFRSF10A, TNFRSF10A-DT, TNFRSF10B, TNFRSF10B-AS1, TNFRSF14, TNFRSF21, TNFSF18, TNIK, TNIP1, TNK2, TNPO1, TNPO2, TNRC18, TNRC6A, TNRC6B, TNRC6C, TNS1, TNS2, TNS2-AS1,
TNXB, TOB1, TOB1-AS1, TOB2, TOGARAM1, TOLLIP, TOM1L1, TOMM22, TOMM40, TOMM40L, TOMM6, TOMM7, TOP1MT, TOP2A, TOP3A, TOP3B, TOP6BL, TOPBP1, TOR1AIP1, TOR1B, TOR4A, TOX, TOX2, TOX3, TOX4,
TP53BP1, TP53I3, TP53INP1, TP53TG5, TP73, TP73-AS2, TPBG, TPBGL, TPCN1, TPD52, TPD52L1, TPD52L2, TPGS1, TPI1, TPK1, TPM3, TPM4, TPMT, TPP1, TPP2, TPR, TPRA1, TPRKB, TPSAB1, TPSB2,
TPSD1, TPSP2, TPST1, TPT1, TPX2, TRA2B, TRAF2, TRAF3IP2, TRAF3IP2-AS1, TRAF3IP3, TRAF4, TRAF5, TRAF6, TRAF7, TRAJ2, TRAJ27, TRAJ28, TRAJ3, TRAJ56, TRAJ57, TRAJ59, TRAJ7, TRAK1, TRAK2, TRAPPC1,
TRAPPC10, TRAPPC11, TRAPPC13, TRAPPC14, TRAPPC3, TRAPPC8, TRAPPC9, TRAV31, TRDMT1, TRERF1, TREX1, TRG-AS1, TRGV7, TRIAP1, TRIB1, TRIB2, TRIB3, TRIM11, TRIM14, TRIM15, TRIM16, TRIM23, TRIM24, TRIM25, TRIM26BP,
TRIM27, TRIM28, TRIM29, TRIM31, TRIM32, TRIM36, TRIM37, TRIM38, TRIM4, TRIM41, TRIM47, TRIM5, TRIM6, TRIM6-TRIM34, TRIM67, TRIM69, TRIM7, TRIM8, TRIM80P, TRIM9, TRIO, TRIOBP, TRIP10, TRIP11, TRIP4,
TRIP6, TRIQK, TRIR, TRMO, TRMT1, TRMT10B, TRMT13, TRMT1L, TRMT2A, TRMT5, TRMT9B, TRMU, TRNP1, TRO, TRPA1, TRPC3, TRPM8, TRPS1, TRPV1, TRPV2, TRRAP, TRUB1, TRUB2, TSC1, TSC2,
TSC22D1, TSC22D2, TSC22D3, TSC22D4, TSEN2, TSEN34, TSEN54, TSFM, TSG101, TSGA10, TSHR, TSHZ1, TSHZ3, TSKS, TSKU, TSKU-AS1, TSLIG1, TSLIG2, TSLIG3B, TSLP, TSN, TSNAXIP1, TSPAN1, TSPAN10, TSPAN12,
TSPAN15, TSPAN3, TSPAN31, TSPAN33, TSPAN4, TSPAN5, TSPAN7, TSPOAP1, TSPOAP1-AS1, TSPYL2, TSR1, TSSK6, TST, TSTD2, TTC12, TTC12-DT, TTC13, TTC14, TTC14-DT, TTC16, TTC19, TTC21A, TTC21B, TTC23, TTC28,
TTC28-AS1, TTC3, TTC31, TTC38, TTC39A, TTC39B, TTC4, TTC41P, TTC5, TTC7A, TTC9C, TTF2, TTI2, TTLL1-AS1, TTLL10, TTLL11, TTLL11-IT1, TTLL12, TTLL13, TTLL6, TTLL7, TTLL9, TTYH2, TUB, TUBA1A,
TUBA1C, TUBA3FP, TUBA4A, TUBB, TUBB2A, TUBB3, TUBB4A, TUBB4B, TUBE1, TUBG2, TUBGCP6, TUFM, TULP3, TULP4, TUSC1, TUT1, TUT4, TUT7, TVP23B, TWF1, TWSG1, TXLNA, TXLNB, TXLNG, TXN2,
TXNDC11, TXNDC17, TXNDC2, TXNDC9, TXNL1, TXNL4A, TXNRD1, TYK2, TYMS, TYRO3, TYSND1, TYW1, TYW1B, TYW3, U2AF1L4, U2AF2, U2SURP, U2SURP-AS1, U47924.2, U62317.1, UAP1, UBA1, UBA2, UBA3, UBAC1,
UBALD1, UBALD2, UBAP2, UBASH3B, UBC, UBE2A, UBE2B, UBE2D3, UBE2E1, UBE2E3, UBE2F, UBE2G1, UBE2H, UBE2I, UBE2L5, UBE2N, UBE2O, UBE2Q2, UBE2Q2P1, UBE2R2-AS1, UBE2S, UBE2T, UBE2Z, UBE3B, UBE3D,
UBL3, UBL4A, UBN1, UBOX5, UBP1, UBQLN1, UBQLN1-AS1, UBR2, UBR5, UBTD2, UBTF, UBXN1, UBXN11, UBXN2A, UBXN6, UBXN7, UCHL1, UCHL1-DT, UCHL3, UCHL5, UCKL1, UCN2, UCP2, UEVLD, UFC1,
UFD1, UFL1, UFSP1, UFSP2, UGT3A1, UHMK1, UHRF2, UICLM, UIMC1, ULK3, ULK4, UMAD1, UNC119, UNC119B, UNC13D, UNC45A, UNC5B, UNC5B-AS1, UNC79, UNK, UNKL, UPF2, UPK1B, UPP1, UPP2,
UQCC1, UQCC2, UQCC3, UQCC6, UQCR10, UQCRBP2, UQCRC1, UQCRC2, UQCRFS1-DT, UQCRH, UQCRQ, URB1, URGCP, URI1, UROD, UROS, USE1, USF3, USH1G, USHBP1, USP12, USP15, USP20, USP21, USP22,
USP3-AS1, USP32, USP34, USP34-DT, USP37, USP4, USP40, USP43, USP48, USP5, USP7-AS1, UST, UTP15, UTP18, UTP4, UVRAG, UXS1, UXT, UXT-AS1, VAC14, VAMP2, VAMP3, VAMP7, VANGL1, VANGL2,
VARS1, VARS2, VASH2, VASP, VAT1, VAV3, VAX2, VBP1, VCF1, VCP, VCPIP1, VCPKMT, VCX, VDAC2, VDAC3, VDR, VEGFA, VEZF1, VGF, VGLL2, VGLL4, VIL1, VILL, VIPR1, VIPR2,
VIRMA, VIRMA-DT, VIT, VLDLR, VLDLR-AS1, VMP1, VOPP1, VPS13A, VPS13B, VPS25, VPS26A, VPS28, VPS29, VPS33A, VPS33B-DT, VPS35, VPS35L, VPS36, VPS37C, VPS37D, VPS45, VPS4B, VPS51, VPS53, VPS54,
VPS72, VPS8, VRTN, VSIG10, VSIG10L, VSTM2A, VTA1, VTI1A, VTRNA1-1, VTRNA1-2, VWA3A, VWA5B2, VWA7, VXN, WAPL, WAPL-DT, WARS1, WAS, WASF1, WASF2, WASF3, WASH3P, WASHC2A, WASHC3, WASHC5,
WASL, WASL-DT, WBP2, WDCP, WDFY3, WDFY3-AS2, WDHD1, WDR1, WDR11, WDR11-DT, WDR12, WDR20, WDR25, WDR26, WDR3, WDR31, WDR36, WDR37, WDR4, WDR43, WDR44, WDR47, WDR5, WDR54, WDR55,
WDR59, WDR5B, WDR62, WDR7, WDR73, WDR74, WDR75, WDR77, WDR83, WDR83OS, WDR89, WDR90, WDR91, WDSUB1, WDTC1, WEE1, WEE2-AS1, WFDC1, WFDC10B, WFDC13, WFDC3, WFDC6, WHR1, WHRN, WHSC1L2P,
WIPF1, WIPF2, WIPI1, WIZ, WLS, WNK4, WNT10A, WNT16, WNT3, WNT9B, WRAP53, WRAP73, WRNIP1, WSB1, WSB2, WSCD1, WSCD2, WT1, WT1-AS, WTAP, WWC1, WWC2, WWC2-AS2, WWTR1, XAB2,
XIAP, XKR4, XKR4-AS1, XNDC1N, XPNPEP1, XPO1, XPO7, XRCC1, XRCC6, XTBD1, XXYLT1, XYLB, XYLT2, YAF2, YAP1, YARS1, YBEY, YBX3, YIF1B, YIPF3, YIPF4, YIPF5, YIPF6, YJU2, YKT6,
YOD1, YPEL2, YPEL3, YPEL5, YTHDC2, YTHDF1, YTHDF2, YWHAB, YWHAE, YWHAG, YWHAQ, YWHAZ, YY1, YY1AP1, Y_RNA, Z82244.2, Z98752.4, Z99572.1, Z99774.1, ZBED4, ZBED6, ZBTB1, ZBTB11-AS1, ZBTB12, ZBTB14,
ZBTB16, ZBTB17, ZBTB18, ZBTB20, ZBTB24, ZBTB25, ZBTB3, ZBTB35, ZBTB37, ZBTB38, ZBTB40, ZBTB41, ZBTB45, ZBTB5, ZBTB7A, ZBTB7C, ZBTB8A, ZBTB8B, ZBTB9, ZC3H10, ZC3H11A, ZC3H12A, ZC3H12C, ZC3H12D, ZC3H14,
ZC3H15, ZC3H3, ZC3H6, ZC3H7A, ZC3H7B, ZC3HAV1, ZCCHC2, ZCCHC7, ZCCHC8, ZCCHC9, ZCWPW1, ZDHHC1, ZDHHC14, ZDHHC17, ZDHHC18, ZDHHC2, ZDHHC20, ZDHHC21, ZDHHC22, ZDHHC23, ZDHHC24, ZDHHC4, ZDHHC5, ZDHHC7, ZDHHC8,
ZDHHC8BP, ZDHHC9, ZEB1, ZEB1-AS1, ZEB2, ZEB2-AS1, ZFAND1, ZFAND2B, ZFAND3, ZFAND3-DT, ZFAND5, ZFHX2, ZFHX3, ZFHX3-AS1, ZFHX4, ZFP1, ZFP28, ZFP28-DT, ZFP30, ZFP36L1, ZFP41, ZFP62, ZFP64, ZFP82, ZFP91,
ZFPL1, ZFPM1, ZFTRAF1, ZFYVE1, ZGRF1, ZHX3, ZIC2, ZKSCAN2, ZKSCAN4, ZKSCAN5, ZMIZ1, ZMYM1, ZMYM3, ZMYM4, ZMYND11, ZMYND15, ZMYND19, ZMYND8, ZNF101, ZNF121, ZNF133, ZNF134, ZNF136, ZNF143, ZNF143-AS1,
ZNF146, ZNF148, ZNF16, ZNF160, ZNF165, ZNF169, ZNF174, ZNF175, ZNF180, ZNF19, ZNF208, ZNF211, ZNF212, ZNF213-AS1, ZNF217, ZNF219, ZNF224, ZNF225, ZNF225-AS1, ZNF227, ZNF229, ZNF230, ZNF230-DT, ZNF234, ZNF235,
ZNF239, ZNF24, ZNF253, ZNF254, ZNF256, ZNF260, ZNF263, ZNF267, ZNF271P, ZNF273, ZNF274, ZNF277, ZNF28, ZNF280C, ZNF281, ZNF282, ZNF285, ZNF286A, ZNF286B, ZNF30, ZNF300, ZNF300P1, ZNF304, ZNF317, ZNF318,
ZNF321P, ZNF326, ZNF329, ZNF335, ZNF337, ZNF33A, ZNF33B, ZNF341, ZNF341-AS1, ZNF345, ZNF346, ZNF362, ZNF383, ZNF384, ZNF385A, ZNF385B, ZNF391, ZNF396, ZNF398, ZNF41, ZNF410, ZNF418, ZNF420, ZNF423, ZNF428,
ZNF436, ZNF440, ZNF442, ZNF443, ZNF445, ZNF446, ZNF449, ZNF45, ZNF460, ZNF462, ZNF467, ZNF468, ZNF470, ZNF470-DT, ZNF48, ZNF483, ZNF500, ZNF503-AS1, ZNF503-AS2, ZNF506, ZNF510, ZNF512, ZNF513, ZNF514, ZNF516,
ZNF516-DT, ZNF518A, ZNF521, ZNF524, ZNF526, ZNF529, ZNF529-AS1, ZNF540, ZNF543, ZNF546, ZNF549, ZNF552, ZNF554, ZNF558, ZNF561, ZNF561-AS1, ZNF562, ZNF564, ZNF565, ZNF566, ZNF568, ZNF569, ZNF56P, ZNF570, ZNF577,
ZNF581, ZNF584, ZNF585B, ZNF586, ZNF596, ZNF600, ZNF605, ZNF608, ZNF609, ZNF613, ZNF615, ZNF620, ZNF621, ZNF623, ZNF627, ZNF628, ZNF629, ZNF639, ZNF641, ZNF644, ZNF649-AS1, ZNF652, ZNF652-AS1, ZNF653, ZNF665,
ZNF668, ZNF669, ZNF674, ZNF674-AS1, ZNF678, ZNF684, ZNF687, ZNF688, ZNF689, ZNF697, ZNF699, ZNF700, ZNF703, ZNF704, ZNF706, ZNF710, ZNF740, ZNF747, ZNF747-DT, ZNF75D, ZNF76, ZNF765, ZNF77, ZNF770, ZNF772,
ZNF773, ZNF775, ZNF777, ZNF778, ZNF781, ZNF782, ZNF786, ZNF789, ZNF790, ZNF790-AS1, ZNF792, ZNF793, ZNF793-AS1, ZNF804B, ZNF805, ZNF81, ZNF816, ZNF816-ZNF321P, ZNF821, ZNF823, ZNF827, ZNF829, ZNF836, ZNF839, ZNF845,
ZNF85, ZNF850, ZNF850-DT, ZNF853, ZNF860, ZNF865, ZNF875, ZNF878, ZNG1B, ZNHIT1, ZNHIT2, ZNHIT3, ZNHIT6, ZNRD2, ZNRF1, ZNRF2, ZNRF3, ZNRF3-AS1, ZSCAN10, ZSCAN16, ZSCAN16-AS1, ZSCAN18, ZSCAN2, ZSCAN20, ZSCAN30,
ZSCAN32, ZSCAN9, ZSWIM2, ZSWIM4, ZSWIM5, ZSWIM6, ZSWIM8, ZSWIM9, ZUP1, ZW10, ZWILCH, ZXDB, ZYG11A, ZYX, ZZEF1, ZZZ3
